# eye pigment granule organization (GO:0008057)

Organism: Drosophila melanogaster
Source: FlyEnrichr library GO Biological Process 2018
Set type: genes annotated to a Gene Ontology biological process

Genes (13):
B-H1, B-H2, Blos1, Blos4, ca, car, dor, Dysb, g, Pldn, Rab32, Torsin, Vps16A
